# Sarcoma_Filion09_404genes

Organism: Homo sapiens
Source: GeneSigDB
Tissue: Sarcoma
Study organism: Human
Platform: affy_U133A
Source paper: PMID 18855877, TableS21

Supplementary Table 2. 404 probe sets that were significantly differentially expressed in extraskeletal myxoid chondrosarcoma (EMC) relative to the 137 samples in the rest of the data set.Of these 404 probe sets  383 were higher in EMC and 11 were lower.

Genes (316):
ADAMTS9, CREB3L2, NIBAN1, MTMR3, GH1, RPS6KA6, CPNE3, ADARB2, NDST3, RNF130, FUS, CSPG4, PAM, RCAN1, SLC44A1, CER1, SCN2A, NPAP1, SYNJ1, ADIRF, LY75, MBNL1, GAD2, RTN4, PRELP,
RP11-428C6.1, MPPED2, STAT4, PDE3B, CYP3A43, EPCIP, CTNND2, KCNJ1, IL7R, FRMD4B, NRIP1, CHRNA6, DPT, ZNF365, NECTIN3, NETO2, ATP1B1, XK, GOLIM4, LRP5, HTR1D, BPY2C, RAPGEF5, SECISBP2L, ABHD2,
GLIPR1, HHIPL2, TBC1D8B, IL16, AMBN, PTER, DIS3, PRH2, TLX3, LPCAT3, DACH1, MAN1A1, ERMP1, VANGL1, COBLL1, BCKDHB, GPD1L, RELN, LYST, RCE1, NMB, IFNA1, MC4R, ANKEF1, TYRP1,
UST, PRKACB, PLN, FADS2, BGN, GULP1, ATP10B, GCLC, DUSP4, SRD5A2, LY9, CHTOP, LONRF3, AVL9, FHL1, PRKG2, CA5B, PGAM2, SCRG1, FUT6, PCOLCE2, RIMS2, CRH, ALX4, MYOC,
LPP, FGF12, MAP7D3, TP63, CA2, EEA1, TFPI2, PPP4R3B, SLC14A1, ADGRB3, SOX5, ST3GAL1, NIPSNAP3B, SPOCK3, PPP2R3A, HTR4, PHKG1, NAT2, RP1-240B8.3, TNFAIP3, CPD, FGL2, MBNL2, PRB2, PHLDA1,
SERPINB10, AC090579.1, USP33, CLOCK, RP11-65G9.1, GABRB1, MERTK, KAT6A, RP1-142F18.2, TRIM3, SEMA3D, PPARG, DPP4, ACSL5, CASR, CFAP74, GNA14, SGCB, GABRA1, PDZRN4, XDH, EHBP1, VCAN, OAT, TUBA3C,
ACVR1B, ETV1, ST3GAL6, CHAD, FGF14, DTNA, CDH10, RCAN2, RGN, LDOC1, CD1A, GPR12, PPP1R3C, TAAR3P, KLHL2, TRIM9, GFAP, SKI, RABGGTB, ZNF224, OR1D2, ABLIM1, ALDH1A2, RP4-788L13.1, GABRA4,
LSG1, SPANXA2, GOT2P1, KLHDC8A, PON3, CD44, CD55, ACKR4, GOT2, LLGL1, NDRG2, GNAO1, STATH, RALYL, MYRIP, SNCG, SH3GL3, CSF1, RET, ANGPT1, MMP16, ARHGDIG, PART1, SEMA3C, GRIA3,
MARCHF1, SMG5, SLC19A3, KRT76, PLA2R1, LAMC3, LRP1B, DOCK5, SLC1A2, DCUN1D4, BLTP2, MAP1B, MEIS3P2, UPK3A, ELAVL2, CRIM1, CORIN, BMP6, BRINP3, PTGS1, FSCN3, BCAT1, CDH8, NENF, GCH1,
CYFIP2, CLCN3, SYBU, HBEGF, COLGALT2, RASSF9, CHRM5, TGFA, PLA2G4A, FMOD, AIF1, FGD6, HTR3A, TLR4, GREB1L, CORO2B, EDIL3, HAPLN1, MAP4K4, B3GALT1, LINC00472, DLGAP1, C1QTNF3, GRIN2B, CPE,
CSN2, LRP6, RIPK2, PRB4, ZBTB10, ELL2, ABCB4, IGSF1, GAREM1, VAV3, WNT2, CAMK1D, ABI3BP, B3GALT2, HNF4A, MYH1, SLC67A2, MYOZ3, EPB41L3, TENT5C, NPR3, BICC1, KIR3DL2, GNG7, KCNJ16,
TTTY9A, TBC1D9B, GDF5, MAOA, SLC18A2, KCNMA1, PIK3C2G, SNCA, CHRM3, SYNM, LDAF1, AL645730.2, PRG4, ZNF337, EDDM3A, SMR3B, NEK7, LEFTY2, SOD3, HPGD, TBC1D5, DKK1, PID1, CD6, OR5I1,
WNT1, RP4-673D20.1, KCNJ12, CDA, ODZ3, NRAP, P2RY14, TANC2, BTG4, PTPN12, TSR2, HPSE2, AC026703.1, LCN1, BTBD3, NXPE4
